triphosphoric monoester hydrolase activity
Macaca mulatta, Gene Ontology annotations

Catalysis of the hydrolysis of a triphosphoester to give a triphosphate group and a free hydroxyl group.

Identifier: GO:0016793
Parent terms: is a phosphoric ester hydrolase activity
Child terms with annotated genes: dGTPase activity (1); deoxynucleoside triphosphate hydrolase activity (1)
Aspect: molecular function
Evidence codes: IEA electronic annotation

Genes annotated directly (1):
- SAMHD1 (SAM and HD domain containing deoxynucleoside triphosphate triphosphohydrolase 1): enables, IEA
